# dextrin catabolic process

Organism: Homo sapiens
Source: Gene Ontology annotations
Aspect: biological process
Evidence codes: IDA direct assay

The chemical reactions and pathways resulting in the breakdown of dextrin.

Genes annotated directly (1):
- MGAM (maltase-glucoamylase): involved in, IDA PMID:18036614

Identifier: GO:1901027
Synonyms: dextrin breakdown; dextrin catabolism; dextrin degradation
Parent terms: is a glucan catabolic process
